# clathrin complex

Organism: Schizosaccharomyces pombe
Source: Gene Ontology annotations
Aspect: cellular component
Evidence codes: IBA biological aspect of ancestor; IEA electronic annotation; ISO sequence orthology; NAS non-traceable author statement

A protein complex that consists of three clathrin heavy chains and three clathrin light chains, organized into a symmetrical three-legged structure called a triskelion. In clathrin-coated vesicles clathrin is the main component of the coat and forms a polymeric mechanical scaffold on the vesicle surface.

Genes annotated directly (2):
- chc1 (clathrin heavy chain Chc1): part of, NAS PMID:40645175; IEA; IBA
- clc1 (clathrin light chain Clc1): part of, NAS PMID:40645175; ISO

Identifier: GO:0071439
Synonyms: clathrin triskelion
Parent terms: is a membrane protein complex; part of clathrin coat
